GO term: ankyrin-1 complex
Species: Macaca mulatta
Database: Gene Ontology annotations
Description: A complex composed of ANK1, RHCE, RHAG, SLC4A1, EPB42, GYPA, GYPB and AQP1, that functions in the stability and shape of the erythrocyte membrane in human.
Identifier: GO:0170014
Synonyms: ankyrin complex; erythrocyte ankyrin-1 complex
Parent terms: is a membrane protein complex
Aspect: cellular component
Evidence codes: IEA electronic annotation

Genes annotated directly: part of, IEA (4):
ANK1, SLC4A1, EPB42, RHAG
